viral protein processing
Homo sapiens, Gene Ontology annotations

Any protein maturation process achieved by the cleavage of a peptide bond or bonds within a viral protein.

Identifier: GO:0019082
Parent terms: is a viral process; part of viral gene expression
Aspect: biological process
Evidence codes: IEA electronic annotation; IMP mutant phenotype; TAS traceable author statement

Genes annotated directly (2):
- SPCS1 (signal peptidase complex subunit 1): involved in, IMP PMID:27383988
- SPCS3 (signal peptidase complex subunit 3): involved in, IMP PMID:27383988

Genes annotated directly: involved in, TAS (25):
- FURIN (furin, paired basic amino acid cleaving enzyme)
- MGAT4C (MGAT4 family member C)
- GALNT1 (polypeptide N-acetylgalactosaminyltransferase 1)
- CANX (calnexin)
- MGAT1 (alpha-1,3-mannosyl-glycoprotein 2-beta-N-acetylglucosaminyltransferase)
- PARP10 (poly(ADP-ribose) polymerase family member 10)
- MGAT5 (alpha-1,6-mannosylglycoprotein 6-beta-N-acetylglucosaminyltransferase)
- PRMT1 (protein arginine methyltransferase 1)
- MGAT2 (alpha-1,6-mannosyl-glycoprotein 2-beta-N-acetylglucosaminyltransferase)
- PARP16 (poly(ADP-ribose) polymerase family member 16)
- MAN2A1 (mannosidase alpha class 2A member 1)
- ST3GAL3 (ST3 beta-galactoside alpha-2,3-sialyltransferase 3)
- ST3GAL2 (ST3 beta-galactoside alpha-2,3-sialyltransferase 2)
- MGAT4A (alpha-1,3-mannosyl-glycoprotein 4-beta-N-acetylglucosaminyltransferase A)
- ST3GAL1 (ST3 beta-galactoside alpha-2,3-sialyltransferase 1)
- MAN1B1 (mannosidase alpha class 1B member 1)
- EDEM2 (ER degradation enhancing alpha-mannosidase like protein 2)
- FUT8 (fucosyltransferase 8)
- MGAT4B (alpha-1,3-mannosyl-glycoprotein 4-beta-N-acetylglucosaminyltransferase B)
- ST6GAL1 (ST6 beta-galactoside alpha-2,6-sialyltransferase 1)
- CSNK1A1 (casein kinase 1 alpha 1)
- PARP9 (poly(ADP-ribose) polymerase family member 9)
- ST6GALNAC2 (ST6 N-acetylgalactosaminide alpha-2,6-sialyltransferase 2)
- ST3GAL4 (ST3 beta-galactoside alpha-2,3-sialyltransferase 4)
- MOGS (mannosyl-oligosaccharide glucosidase)

Genes annotated directly: involved in, TAS; IEA (4):
- GSK3A (glycogen synthase kinase 3 alpha)
- ST6GALNAC3 (ST6 N-acetylgalactosaminide alpha-2,6-sialyltransferase 3)
- GSK3B (glycogen synthase kinase 3 beta)
- ST6GALNAC4 (ST6 N-acetylgalactosaminide alpha-2,6-sialyltransferase 4)
